Gene list: MAP3K20-AS1
Species: Homo sapiens
Database: Enrichr library lncHUB lncRNA Co-Expression
Set type: genes whose expression correlates most with the named gene across public RNA-seq samples
Resource: https://amp.pharm.mssm.edu/lnchub/

Genes (100):
SVIL, FOXF1, SYNJ2, PTGES3L, VCL, ANAPC1, MLXIP, ZFP91-CNTF, DDX21, SYNPO2, NDE1, WDR36, CMPK1, VIL1, MGAM2, KIF20B, STX17, DUSP18, MCU, SLK, LRCH1, STIL, POC1B-GALNT4, TNFRSF10A, MICAL2,
POF1B, ZNF800, MED14, AGO2, GNL3L, RBM15, CHRM2, GREM1, IQGAP1, EEA1, KDM7A, CDCA7, PALLD, PTBP3, LCOR, ACTN1, DIAPH2, FILIP1L, KPNA3, ZNF805, USP37, FAM120A, ROCK2, KIF5B, NUP98,
GALNT4, RBM41, KLHL11, ASXL2, CPED1, ARHGAP11A, MTDH, SMTN, EPHB2, PDLIM3, LPP, CALD1, FERMT1, DENND4C, MAP3K20, POTEE, EOGT, ROCK1, FAT1, FUT4, PLS1, DNMBP, PTPRK, ZBTB7A, STRN,
PRKAR2A, LBR, RBM27, KLF3, ATP10B, PPP1R12A, RIF1, SLC12A2, IDE, SEC23A, MKI67, TCF7L2, XPO4, PRPF40A, FUT2, SRPK1, PPP1R12B, CNOT1, SACK1D, TCF20, SLMAP, ATRX, B3GALNT2, CXCL3, NEXN
